Organism: Macaca mulatta
Source: Gene Ontology annotations
Aspect: biological process
Evidence codes: IBA biological aspect of ancestor

Genes annotated directly: involved in, IBA (13):
DEFA1 P60031 A0A5F7ZH18 P82319 P82320 DEFA4 DEFA6 RTD1A P60032 LOC574310 RTD1B RTD1C A0A1D5QQV7

GO term: disruption of plasma membrane integrity in another organism
The disruption of the cell membrane of another organism, leading to damage or temporary subversion of the membrane.
Identifier: GO:0051673
Synonyms: disruption by organism of host cell membrane; disruption of membrane integrity in another organism; membrane disruption in other organism; perturbation of plasma membrane integrity in another organism
Parent terms: is a disruption of cellular anatomical structure in another organism
